Organism: Homo sapiens
Source: Enrichr library DepMap WG CRISPR Screens Sanger CellLines 2019
Set type: genes whose CRISPR knockout reduces the fitness of a cancer cell line
Resource: https://depmap.org/

Genes (357):
ACACA ACO2 ACTB ACTR3 ACVR2A ADAR AKTIP ALG6 AMD1 ANKRD49 ANLN AP1S2 AP3S1 APC ARHGAP11B ARHGEF35 ARHGEF38 ARHGEF5 ARMCX6 ARPC3 ARPIN-AP3S2 ASCC3 ASH2L ATG12 ATG9A
ATL2 ATP5F1B ATP5PB ATP5PO AXIN2 BAP1 BBS5 BIRC6 BMPR1A BNIP3 BORA BRD2 BTAF1 C1D C2orf76 CAD CC2D2B CCDC181 CCDC86 CCNB1 CCNC CD48 CD86 CDCA5 CDK4
CEP192 CFHR3 CFL1 CFLAR CHKA CIAO2A CIMAP3 CKS2 CLASRP CLIC4 COP1 CRLS1 CSNK2A1 CTAG1B CTC1 CTNNB1 CTPS1 CXCL11 CXCL2 CYFIP1 DCLRE1B DCTN4 DDA1 DDX3X DDX51
DEFB106B DEFB125 DEFB128 DEPDC1 DHPS DMRTC1 DNAJA1 DNMT1 DPAGT1 DPPA3 DRAM2 DYNLT5 DYRK1A EDF1 EGFR EIF2B1 EIF3H EIF4G1 ELP5 EMC7 ENAH EPHA3 ERCC6-PGBD3 EXOC2 EXT2
EZH2 FAIM FAM120A2P FAM50A FAM76B FANCI FCHO2 FIS1 FOXP2 FTH1 FUBP1 GART GBE1 GCSH GET4 GLYATL1 GMNN GOSR1 GSK3B GTF2A1L GTF2H2 GTF2H4 GTF2IRD2 GTF2IRD2B GTF3C3
GTSE1 H2AB3 H2BC21 H2BC5 H3C1 HEPN1 HGS HIKESHI HNRNPA1 HNRNPA2B1 HSBP1 HSP90B1 HYDIN IFNL2 IGF1R IMPDH2 INO80B INTS5 ISCA1 JPT1 KAT5 KCTD10 KDM5C KERA KLF5
KRAS KRTAP12-4 KRTAP5-8 LARP1B LCE1B LCE3D LCE5A LGALS9 LIMS4 LPGAT1 LRRC37A3 LRTM2 LYRM7 MAD2L1BP MALL MAU2 MBTPS1 MCL1 MCTS1 MED12 MED19 METAP1 MFN1 MICOS10 MIX23
MST1 MT1B MT1H MYBL2 NAMPT NAP1L4 NASP NCKAP1 NDOR1 NDUFA13 NDUFA8 NDUFAB1 NDUFAF1 NDUFB1 NELFA NFYA NME2 NUMA1 NUP58 NXF2 OIP5 OLA1 PCDHA12 PDCL PFAS
PFN1 PGAM1 PIK3C3 PIK3CA PIK3R4 PLA2G10 POLR1E PPP1CA PPP1R15B PPP2CA PRAC1 PRAMEF11 PRAMEF22 PRAMEF7 PRB1 PRDX3 PRKACA PTGES3 PTMA PYURF RAB10 RAB11A RAB1A RAB6A RAB7A
RAET1G RAET1L RAP1B RB1CC1 RBM10 RBM7 RCN1 RCOR1 RFWD3 RIC1 RMI1 RNASE12 RNF4 RPAIN RPL29 RPN2 RPRD1A RPRD1B S100G SARNP SASS6 SCAF11 SCAP SCGB1C1 SETD2
SGF29 SH3BGRL SHOC2 SINHCAF SKA3 SKAP2 SLC25A38 SLFN12L SMAD4 SNAP23 SNRNP48 SPATS1 SPIN2A SREK1 SRP72 SSX1 STK3 STN1 STRADB STT3A STX4 STXBP3 SUMO2 SUPT7L TACC3
TADA2B TADA3 TAF13 TAF5L TAS2R46 TBCC TBCE TCAF1 TCEAL7 TCF7L2 TFDP1 TIMM23 TIMMDC1 TIMP2 TKTL1 TLK2 TM2D3 TMEM14B TMEM168 TMEM242 TMEM243 TMEM258 TMEM71 TMTC3 TNP1
TNPO1 TOE1 TOMM20 TPI1 TPTE TPTE2 TRAF7 TRIM37 TRIM38 TRIM64B TRPM7 TTC19 TVP23C TYMS UBA6 UBE2H UGT1A6 ULBP2 UPK3BL1 USP12 USP36 VCX VHL VMA12 VMA22
VN1R1 VPS16 VPS29 VPS37A VPS52 VPS53 WASF2 WBP4 WDR7 WDR83 WFDC9 XCL1 XRCC4 YAP1 YEATS4 YES1 YPEL5 ZBTB7B ZC3H11D ZFP14 ZMAT5 ZNF20 ZNF285 ZNF429 ZNF486
ZNF534 ZNF559 ZNF569 ZNF790 ZNF813 ZRANB2 ZRSR2

Gene list: SNU-61
